# Spemann organizer formation

Organism: Gallus gallus
Source: Gene Ontology annotations
Aspect: biological process
Evidence codes: IBA biological aspect of ancestor

Formation of the specialized region on the dorsalmost side of the embryo that acts as the main signaling center establishing the vertebrate body plan.

Genes annotated directly (1):
- C12orf43 (C12orf43 homolog): involved in, IBA

Further genes annotated to more specific terms (1):
RCJMB04_12m8

Identifier: GO:0060061
Synonyms: Spemann's organizer formation; Spemann-Mangold organizer formation
Parent terms: is a anatomical structure formation involved in morphogenesis; part of developmental induction
Child terms with annotated genes: Spemann organizer formation at the dorsal lip of the blastopore (1)
